DNA replication-dependent chromatin disassembly (GO:0140889)
Homo sapiens, miEAA, GO Annotations indirect mature

microRNAs (124):
- hsa-miR-124-3p
- hsa-miR-106b-5p
- hsa-miR-4719
- hsa-miR-143-3p
- hsa-miR-3177-5p
- hsa-miR-6500-3p
- hsa-miR-6780a-5p
- hsa-miR-562
- hsa-miR-3135b
- hsa-miR-3689c
- hsa-miR-6770-5p
- hsa-miR-4756-3p
- hsa-miR-122-5p
- hsa-miR-128-3p
- hsa-miR-4784
- hsa-miR-3614-5p
- hsa-miR-3689b-3p
- hsa-miR-216a-3p
- hsa-miR-4684-3p
- hsa-miR-4770
- hsa-miR-3175
- hsa-miR-432-5p
- hsa-miR-1972
- hsa-miR-6823-3p
- hsa-miR-4430
- hsa-miR-1273h-5p
- hsa-miR-6086
- hsa-miR-6757-5p
- hsa-miR-2277-3p
- hsa-miR-6827-5p
- hsa-miR-1296-3p
- hsa-miR-6515-5p
- hsa-miR-4434
- hsa-miR-6129
- hsa-let-7g-3p
- hsa-let-7a-2-3p
- hsa-miR-6825-5p
- hsa-miR-1255b-5p
- hsa-miR-1343-5p
- hsa-miR-4639-3p
- hsa-miR-1225-3p
- hsa-miR-3652
- hsa-miR-6797-5p
- hsa-miR-6499-3p
- hsa-miR-6879-3p
- hsa-miR-5693
- hsa-miR-3681-3p
- hsa-miR-3197
- hsa-miR-8485
- hsa-miR-649
- hsa-miR-2467-3p
- hsa-miR-6511a-5p
- hsa-miR-6787-3p
- hsa-miR-30b-3p
- hsa-miR-215-3p
- hsa-miR-765
- hsa-miR-4797-5p
- hsa-miR-6737-3p
- hsa-miR-4443
- hsa-miR-6779-5p
- hsa-miR-6765-5p
- hsa-miR-491-5p
- hsa-miR-6744-5p
- hsa-miR-6763-5p
- hsa-miR-6731-5p
- hsa-miR-2114-3p
- hsa-miR-1914-5p
- hsa-miR-142-3p
- hsa-miR-939-5p
- hsa-miR-6088
- hsa-miR-377-5p
- hsa-miR-6794-3p
- hsa-miR-8085
- hsa-miR-181d-3p
- hsa-miR-3150a-3p
- hsa-miR-5582-5p
- hsa-miR-143-5p
- hsa-miR-5008-3p
- hsa-miR-7851-3p
- hsa-miR-331-3p
- hsa-miR-4280
- hsa-miR-4650-5p
- hsa-miR-4642
- hsa-miR-6127
- hsa-miR-3689a-3p
- hsa-miR-4745-5p
- hsa-miR-185-5p
- hsa-miR-511-5p
- hsa-miR-7515
- hsa-miR-1249-5p
- hsa-miR-1255a
- hsa-miR-4510
- hsa-miR-214-3p
- hsa-miR-6130
- hsa-miR-504-3p
- hsa-miR-4481
- hsa-miR-5187-5p
- hsa-miR-3154
- hsa-miR-6769a-3p
- hsa-miR-383-3p
- hsa-miR-6133
- hsa-miR-5703
- hsa-miR-335-5p
- hsa-miR-6756-3p
- hsa-miR-3127-3p
- hsa-miR-7157-3p
- hsa-miR-650
- hsa-miR-7106-5p
- hsa-miR-3065-3p
- hsa-miR-4516
- hsa-miR-4306
- hsa-miR-4257
- hsa-miR-5698
- hsa-miR-6736-3p
- hsa-miR-3150b-3p
- hsa-miR-548an
- hsa-miR-500b-3p
- hsa-miR-193a-5p
- hsa-miR-3192-5p
- hsa-miR-3664-5p
- hsa-miR-1910-3p
- hsa-miR-106a-3p
- hsa-miR-6773-3p
- hsa-miR-6830-3p
